beta-tc3 cell
Homo sapiens, Harmonizome dataset TISSUES Text-mining Tissue Protein Expression Evidence Scores

Murine insulin-secreting pancreatic beta cells from an insulin producing tumour (insulinoma) in the pancreas. (BRENDA Tissue and Enzyme Source Ontology, BTO_0002993)

Set type: tissue
Association: protein-tissue associations from automated text-mining of biomedical literature
Measurement: association by text-mining

Genes (28):
PSMA4 FAM3B SYT3 MAFA SYT7 STX1B INS CDH3 STX1A CDH4 MAFB SLC2A2 TCF7L2 SLC2A1 OGT MAF PCSK9 TCF3 KCNMA1 SDF4 IGFBP2 FURIN DNTT IAPP GCK
PTPA HK1 CDH2
